Organism: Rattus norvegicus
Source: Gene Ontology annotations
Aspect: biological process
Evidence codes: IBA biological aspect of ancestor; IEA electronic annotation; ISO sequence orthology

Genes annotated directly (2):
- Cars2: involved in, IEA; IBA; ISO
- Cars1: involved in, IEA; IBA; ISO

GO term: cysteinyl-tRNA aminoacylation
The process of coupling L-cysteine to cysteinyl-tRNA, catalyzed by cysteinyl-tRNA synthetase. A cysteinyl-tRNA synthetase is a class-I synthetase. The activated amino acid is transferred to the 2'-OH group of a cysteine-accepting tRNA. The 2'-O-aminoacyl-tRNA will ultimately migrate to the 3' position via transesterification.
Identifier: GO:0006423
Parent terms: is a tRNA aminoacylation for protein translation
